Organism: Homo sapiens
Source: Enrichr library Tabula Sapiens
Set type: marker genes of a cell type
Resource: https://tabula-sapiens-portal.ds.czbiohub.org/

Genes (100):
MYH9, ITM2B, SYNE1, EIF1, PCDH17, CALM2, RPS3, CDH11, KLF4, SPTBN1, EEF1A1, IFI27, FTH1, RPL3, SEMA3D, MT-ND1, RPL28, H3-3B, RPS28, RPL11, HSP90AA1, DDX5, HLA-C, RPL34, MT-CO2,
VIM, TIMP3, LIMCH1, BTG1, MT-ND5, CEBPD, ZFP36, HLA-E, HNRNPA2B1, B2M, HLA-A, TMSB4X, FTL, RPS8, HLA-B, BTG2, HSP90AB1, YBX3, PTMA, CAV1, INSR, A2M, RPS18, KAZN, RPLP1,
JUND, DNASE1L3, MT-ATP6, GADD45B, JUN, RPL41, ETS2, MT-ND3, RPS24, FOS, MT-CO1, MT-ND2, SYNE2, NR2F2, TMSB10, RPS27A, RPL13A, MT-CO3, CD36, RPS6, RPL36, RPL30, CXCL2, MRC1, ACTG1,
MT-CYB, RPL15, CAVIN2, RPL37, IFITM3, RPS23, NFKBIA, PEAK1, CALM1, ITGA1, RPL37A, RPL32, MYL6, DDX17, TXNIP, MT-ND4L, RPS27, PLK2, SOCS3, RNASE1, TPT1, MT-ND4, IL6ST, TPM4, RPS4X

Set: Spleen-endothelial Cell
